DOV13
Homo sapiens, Enrichr library DepMap WG CRISPR Screens Sanger CellLines 2019

Set type: genes whose CRISPR knockout reduces the fitness of a cancer cell line
Resource: https://depmap.org/

Genes (502):
ABHD17A ACTB ACTR1A ACTR3 AFDN AGAP5 AHCYL1 AK2 AK3 AK4 AKR1D1 ALG10B ALG13 ALG5 AMBRA1 AMD1 AMY1B ANKRD11 ANKRD65 ANLN AP1S2 AP3S1 APOOL ARFRP1 ARHGEF12
ARHGEF7 ARPC2 ARPC3 ATAD1 ATAD5 ATF4 ATP5F1B ATP5F1C ATP5MC1 ATP5MC2 ATP5PD ATP5PF ATP5PO ATRN ATXN7L3 AZI2 BAK1 BAP1 BARD1 BCAR1 BCAR3 BDP1 BMF BMP2K BMPR1A
BNIP3 BPTF BRD1 BRD2 BRI3 BTBD7 BUD13 BZW1 C12orf75 C19orf53 C8orf44 CACYBP CAPRIN1 CCAR1 CCDC86 CCNB1 CD3D CDC25B CDC50A CDH2 CDK12 CDS2 CEND1 CEP85 CERS2
CFLAR CHCHD3 CHD4 CIAO2A CKS2 CLASRP CLEC18B CMC1 CMTR1 COG1 COG3 COG4 COG6 COG8 COX6A1 CPSF4 CRIPTO CRK CSNK2A1 CSNK2A3 CSRP2 CTAG1B CTBP2 CTU1 CTU2
CWF19L2 CXCL2 DDA1 DDX1 DDX3X DEFB129 DENND10 DGCR6 DHX33 DIDO1 DMRTC1 DMRTC1B DNAAF10 DNAJB6 DNM1L DOCK5 DPAGT1 DPM3 DPPA3 DRD5 EAF1 EDF1 EEF1G EEF2KMT EFR3A
EIF1AY EIF2B1 EIF4G1 ELMO2 ELOVL1 ELP2 ELP5 EMC1 EMC3 EMC7 ENAH EPC2 EXOC1 EXOC2 EXOC5 EXOC7 EXOC8 EXOSC1 EXOSC10 FAM133B FAM25A FAM91A1 FBLIM1 FBXO42 FECH
FERMT2 FGFR1OP2 FIBCD1 FKBP9 FOXM1 GABPB1 GAPDH GAR1 GFER GGNBP2 GLE1 GLRX GNA12 GNA13 GNB1L GNB2 GPX4 GRAP GSK3B GTF2H2 GTF3C3 GTF3C4 GTF3C5 H2AC20 H2AZ1
H2BC12 HBS1L HEPN1 HGS HIGD2A HIRA HLA-A HLA-B HMGCLL1 HNRNPD HNRNPM HPCAL1 HSBP1 HSCB HSP90B1 HUWE1 IDI1 IFNA1 IGLON5 ILK IMMT ING3 INS INTS5 IPO7
IPO9 ITGAV ITGB5 KANSL1 KAT5 KCTD10 KIF14 KLF5 KLRC2 KMT2D KRT8 KRT86 KRTAP10-3 KRTAP10-9 KRTAP12-4 KRTAP19-6 KRTAP21-2 KRTAP4-8 KRTAP5-8 KRTAP9-6 KTI12 LAGE3 LAMTOR1 LAMTOR2 LAMTOR4
LCE5A LGALS9 LGALS9C LIAS LIG1 LIMS1 LIN37 LLPH LMO7DN LPAR1 LRRC37A3 LSM10 LSM14A LYZL2 MAD2L1BP MAGEA2 MAGEA9B MANBAL MCPH1 MCTS1 MDM2 MED26 MED29 MED8 MESD
METAP1 METAP2 METTL15 MFNG MGAT1 MICOS10 MIOS MIS18BP1 MMS19 MOB4 MOCS3 MPHOSPH6 MPHOSPH8 MPRIP MRGBP MSTO1 MTRF1L MYH9 MYL12A NAA25 NACA NASP NBAS NCKAP1 NCOR1
NDE1 NDUFAB1 NHLRC2 NIT2 NOL11 NOLC1 NOP2 NOP53 NSMCE4A NT5DC1 NUMA1 NUMB NXF2 ORC5 OSBP OSTC PA2G4 PAK2 PAK4 PALB2 PARD3 PARL PARN PCBD2 PDCD5
PDCL PDSS1 PELO PFDN1 PFDN5 PFN1 PGAM1 PGAP6 PGK1 PIGC PIGL PIGU PIGY PINX1 PKN2 PLA2G12A PNISR PNKP POLR1D POLR1E POLR1G POLR2M POU2F1 POU5F1 PPIE
PPIP5K2 PPP1CA PPP1R15B PPP2R5C PPRC1 PRAC1 PRDX2 PRKCI PRKRA PRP4K PSMD8 PSTK PTAR1 PTK2 PTMA PTMS PUM3 RAB10 RAB1B RALBP1 RANBP1 RAPGEF1 RBM10 RBM48 RBSN
RCC2 RCN1 RELA REV3L RFC1 RHOA RHOG RIC8A RNF4 RPAIN RPL22L1 RPL26L1 RPN1 RPN2 RPS19BP1 RRAGA RRAGC RRP36 RSPH9 RSU1 RTCB RTRAF SASS6 SCGB1C1 SEC16A
SEC61B SEC63 SEPHS2 SEPSECS SETD5 SFSWAP SHQ1 SINHCAF SKA3 SLC25A38 SLC25A5 SLC2A1 SLMAP SMAD4 SMS SNAP23 SOCS5 SOFU1 SPAG5 SPRR1B SPRR2G SPTLC1 SPTLC2 SPTSSA SRC
SRF SRP72 SRPRB SRSF6 SSBP3 ST3GAL1 STIL STRADB STT3A SURF6 SVBP SYNCRIP TAF1D TAF2 TAF8 TAX1BP3 TBC1D10B TBCC TBCE TBL1XR1 TCERG1 TEAD1 TEAD4 TFDP1 TGFBRAP1
TGIF1 TIMCC TLK2 TLN1 TMEM14B TMEM258 TOE1 TOMM20 TOR1AIP2 TPI1 TPRKB TRAM1L1 TRAPPC13 TRIM49 TRMT10C TSEN2 TSEN54 TTF1 TUBD1 TUBG2 TXNDC9 TXNRD1 TYRO3 UBA6 UBE2S
UBIAD1 UBR5 UPK3BL1 UQCR11 URM1 UROD USP36 USP7 USP8 UTP23 VBP1 VCF2 VCL VCX2 VEZF1 VOPP1 VPS13D VPS29 VPS35 VPS52 VPS54 VPS72 VTI1B WASF2 WDR24
WDR83 WNK1 WWTR1 XPOT XRN1 YAP1 YTHDF2 YWHAZ ZC3H13 ZCRB1 ZFP36L1 ZFX ZMAT2 ZMAT5 ZNF141 ZNF143 ZNF236 ZNF285 ZNF429 ZNF431 ZNF468 ZNF559 ZNF574 ZNF593 ZNF705D
ZNF730 ZNHIT1
